Glutathione metabolism
Caenorhabditis elegans, WormEnrichr library KEGG 2019

Set type: genes taking part in a curated pathway

Genes (50):
anp-1, C02D5.4, C44B7.7, C53D5.5, F22F7.7, gclm-1, gcs-1, gpx-1, gpx-2, gpx-3, gpx-5, gpx-7, gspd-1, gsr-1, gss-1, gst-1, gst-10, gst-11, gst-2, gst-23, gst-25, gst-3, gst-30, gst-36, gst-38,
gst-4, gst-41, gst-44, gst-5, gst-6, gst-7, gst-8, gst-9, gstk-1, gstk-2, gsto-1, gsto-2, H14N18.4, idh-1, idh-2, lap-2, odc-1, rnr-1, rnr-2, spds-1, T03D8.6, T25B9.9, txdc-12.1, Y38F2AR.12, Y7A9A.1
